autosomal recessive nonsyndromic deafness 79
Xenopus tropicalis, Alliance of Genome Resources disease annotations

An autosomal recessive nonsyndromic deafness that is characterized by prelingual onset with severe to profound, stable hearing loss and has material basis in mutation in the TPRN gene on chromosome 9q34.

Identifier: DOID:0110526
Synonyms: autosomal recessive deafness 79; autosomal recessive nonsyndromic hearing loss 79; DFNB79; TPRN-related condition
Parent terms: is a autosomal recessive nonsyndromic deafness
Evidence codes: IEA electronic annotation

Associated genes (1):
- tprn (taperin): implicated via orthology, IEA based on TPRN (Hsa), Tprn (Mmu)
